Organism: Homo sapiens
Source: miEAA, miRTarBase mature

microRNAs (55):
- hsa-miR-1236-3p
- hsa-miR-1321
- hsa-miR-149-3p
- hsa-miR-185-5p
- hsa-miR-204-5p
- hsa-miR-211-5p
- hsa-miR-3125
- hsa-miR-3175
- hsa-miR-3202
- hsa-miR-363-5p
- hsa-miR-3916
- hsa-miR-4271
- hsa-miR-4299
- hsa-miR-4306
- hsa-miR-4456
- hsa-miR-4476
- hsa-miR-4644
- hsa-miR-4651
- hsa-miR-4706
- hsa-miR-4725-3p
- hsa-miR-4728-5p
- hsa-miR-4739
- hsa-miR-4747-5p
- hsa-miR-4749-5p
- hsa-miR-4755-5p
- hsa-miR-4756-5p
- hsa-miR-4787-5p
- hsa-miR-5006-3p
- hsa-miR-5192
- hsa-miR-5196-5p
- hsa-miR-548q
- hsa-miR-608
- hsa-miR-623
- hsa-miR-627-3p
- hsa-miR-6515-3p
- hsa-miR-6731-5p
- hsa-miR-6745
- hsa-miR-6752-5p
- hsa-miR-6757-3p
- hsa-miR-6760-5p
- hsa-miR-6780b-5p
- hsa-miR-6783-5p
- hsa-miR-6785-5p
- hsa-miR-6825-5p
- hsa-miR-6832-3p
- hsa-miR-6842-5p
- hsa-miR-6859-5p
- hsa-miR-6876-5p
- hsa-miR-6880-5p
- hsa-miR-6883-5p
- hsa-miR-7110-5p
- hsa-miR-744-5p
- hsa-miR-7515
- hsa-miR-7978
- hsa-miR-8085

microRNA set: ANKRD45
